Organism: Mus musculus
Source: DoRothEA, low-confidence levels D and E
Confidence scale: A (highest, curated) to E (lowest, predicted from motifs or co-expression)

Confidence E, positive mode of regulation (1381):
Lsg1, Ncoa5, Cask, Champ1, Dvl1, Tmod3, Dhx33, Atp2a3, Mapk1ip1, Tut7, Slc39a8, Fastkd5, Smg1, Adam8, Dlat, Cyld, Tmem91, Sh2b1, Utp14a, Sorbs3, Dnaja1, Pi4ka, Smc2, Nipal3, Emc3,
Fgd3, Gzf1, Prrc2c, Clcnka, Phpt1, Tuba1c, Adora3, Zfp712, Arhgap10, Oxsr1, Plxna1, Rpl7l1, Zfp473, Lrrc8a, G3bp1, Paxip1, Psd4, Ahsa1, Pomgnt1, Zw10, Klhl18, Spg21, Zdhhc2, 4930590J08Rik, Med23,
Csrnp1, Smc3, Ribc1, Pudp, Phf23, Slc35f6, Endod1, Ddx3x, Baiap3, Ube2l3, Mrtfb, Fmn1, Grm5, Coch, Ndufab1, Mdn1, Faf2, Sft2d2, Ogfod2, Nrarp, Yme1l1, Med1, Rcor1, Dab2, Il1rapl2,
Ipcef1, Atxn1l, Ip6k1, Hmgcr, Eif5a, Trim34b, Wasf2, Trmt10c, Ppm1m, Cox4i2, Bzw1, Lingo1, Rabif, Gpatch11, Syt8, Snx27, Eri1, Prkce, Prlr, Gne, Zfp428, Gtpbp4, Fam222b, Upk1b, Atp6v0a2,
Prkar2a, Macroh2a1, Phactr4, Iscu, Adgre5, Tmem33, Zbed4, Lsm6, Edem3, Slc39a9, Itsn1, Tmem240, Dcaf7, Acox1, Kpna2, Camk2a, Chrna3, Slc25a22, Spock1, Ppp1r3d, Coxfa4l2, Brpf3, Chd8, Cyp24a1, Ftsj3,
Snx18, Arpc1a, Slc31a1, Chsy1, Hoxc4, Csnk1a1, Mphosph9, Hcfc1, Mrpl42, Nup98, Tgs1, Ash1l, Ttll12, Efcab6, Rab8a, Ankrd34b, Ppfibp2, Metrnl, Dst, Mt4, Ppp1r8, Slc39a4, Lsm10, Mios, Rbm15b,
Nudt16l1, Lcmt2, Adamts13, Mapk12, Tgoln1, Wdr44, Fbxo45, Micall1, Apc, Ubqln1, Cant1, Plekhm1, Ik, Chd6, Prxl2b, Mvb12a, Pde8a, Sart3, Arvcf, Hoxc13, Slc61a1, Uck1, Polr2b, Nipa2, Selenoo,
Hdac4, Etf1, Hoxc6, Pdss2, Rxra, Gnpnat1, Traf2, Map3k14, Dnajc21, Sgo2b, Vps26c, Eya3, Ipo13, Derl1, Rufy1, Rnf41, Mgat5b, Slc67a2, Zfp729b, Niban2, BC005537, Tasor2, Tcf7, Psmd11, Gskip,
Ctcf, Zmpste24, Dtx2, Abhd5, Coxfa4l3, Lrrn2, Mogat2, Clp1, Kpna3, Sptlc2, Slc35f4, Ube2d3, Bend3, Maob, Zbtb11, Spire1, Cpsf2, Tmem50b, Zmat2, Nus1, Sh2d3c, Aldh1l2, Stpg3, Arhgap6, Zfy2,
Dph3, Stk33, Rbbp5, Vps4b, H2bc14, Gsap, Mt1, Bsn, Prr11, Elovl1, Eif3j1, Copz2, Sdad1, Agl, Dync1h1, Atox1, Mast4, Rbm12, Rab19, Fbxo28, Kcnc4, Tyw2, Wbp2nl, Zfp9, Tcf7l2,
Prkdc, Gpr75, Srp68, Cdk12, Prcc, Lsm12, Rala, Chuk, Ddx23, Ncoa4, Dnah17, Dnajc14, Dnajb8, Akap8, H2ac25, Neurl3, Ccnk, Ddx21, Cabin1, Lrfn4, Calca, Pced1b, Tnnt2, Fbxo15, Rabepk,
Raver1, Naa50, Cct6a, Ficd, Fdft1, Vps35, Sike1, Cdc42bpb, Hspa4, Runx1, Ankrd17, Crk, Arf6, Mettl2, Abraxas2, Ndst1, Cd207, Srpk1, Dnajc5, Usp7, Cntf, Fgf16, Rhoh, Rbm24, Erlin1,
Me3, Pcbp1, Slc6a1, Gpc3, Gper1, Ppargc1b, Pak2, Tinf2, Ppp2r2d, Crkl, Lsm14a, Slc30a2, Pgam5, Rnaset2a, Rgs16, Phf24, Nrbp2, Ccdc85a, Cnot1, Ccdc47, Gng10, Mgst3, Prmt5, Heatr1, Dnaaf4,
Cep192, Maea, Pitpna, Shc1, Zcchc3, Adi1, Tbccd1, Tnpo3, Usp35, Frmd3, Arhgef39, Brms1, Odf2, Nifk, Zfp759, Ptdss1, Ark2c, Baz1a, Ppp1r15b, Ccnj, Eif3j2, Kdm2b, Mapre2, Nfatc4, Fgr,
Klhl21, Cebpz, Hyou1, Mapk1ip1l, Catsperg1, Tigd5, Sfmbt2, Plaa, Erc1, Smim13, Ppp6r3, Rab11a, Zfp146, Rfc3, Opa3, Ddx6, Ywhag, Ran, Arl8b, Kpnb1, Mzt2, Ammecr1l, Rab14, Ccnt1, Usf2,
Adipor2, Atrip, 4930524B15Rik, Col12a1, Arhgap26, Drc8, Lyrm9, Tagap, Rab1a, Atp6v1a, Cse1l, Ythdf3, Khsrp, Gprc5b, Drgx, Zfp957, Sf3a1, Mfap3, Etv4, Mark3, Slc30a1, Rab40c, Itgam, Acbd3, Efcab12,
Gatc, D1Pas1, Adipor1, Rnf213, Srfbp1, Phaf1, Pou2f1, Klhdc10, Tmem185b, Zbtb7a, Nek4, Rab5b, Btbd7, Ap1g1, Itpkb, Il15ra, Dpy19l2, Tmcc2, Notum, Astn2, Aco1, Hey1, Nfatc3, Fam240a, Kazn,
Dnah2, Trim34a, Ube2q1, Incenp, Fam168b, Mt2, Hpcal1, Llph, Elk1, Ube3c, Wapl, Nkx6-2, Adam17, Fam98a, Kdm1b, Spty2d1, Gemin5, Purb, Trp53rkb, Mfap1a, Ralgapb, Nadk, Fpr1, Sim2, Gosr1,
Mgam2-ps, Enpp3, Cnot11, Nfkb1, Abca7, Srgap1, Phox2a, Kctd20, Prkar1a, Tubgcp6, Insm1, Gclc, Kcnq3, Entpd7, Pop1, Ep300, Eef1d, Etv3, Plekhh1, Zfp551, Mcm4, Cmtm6, Tmbim6, Hoxc5, Kif2a,
Nsd1, Tab1, Cldn2, Trim35, Tor1b, Pank2, Actr8, Uggt1, Pygb, Rprd1b, Ift140, Anks3, Mlx, Rgs2, Ado, Mtmr9, Rxrg, Ggact, Pdcd11, BC031181, Avil, Alox15, Cltb, Snx11, Ms4a4a,
Sncb, Tacc2, Fdps, Tmed2, Csrp1, Dstn, Camk1, Kalrn, Tcap, Cldn17, Nol11, Gnai3, Szrd1, Zfyve1, Efl1, 6030458C11Rik, Slc1a7, Tmem184c, Pls1, Plagl2, Cerk, Hyal1, Usp38, Pde4a, Zfp729a,
Ddx52, Man2a2, Kpna6, Rab37, Prdx1, Otud1, Tmem127, Spag7, Wnk2, Smg7, Igf2r, Irf4, Slc9d1, Prpf4, Riok2, Ccnt2, Atp6v1b2, Zdhhc5, Spaca3, Cd79b, Narf, Ccn1, Synj1, Psmd1, Klhl2,
Eif1ad, Trim23, Snip1, Dact3, Nf2, Pex26, Sec23b, Stip1, Trim32, Tmed5, Mtrfr, Lrrc37a, Synpo, Lmf1, Capza1, Atp2a1, Uhmk1, Cgref1, Phyhip, Mtpn, Zfp367, Zdhhc20, Actrt3, Scn11a, 2700049A03Rik,
Vcpip1, Grm8, Ankrd52, Zfp462, Shoc2, Gid4, Tmem116, Psen1, Ei24, Alg11, Slc35b4, Irf8, 1110032F04Rik, Wdr3, Akirin1, Gba1, Steap3, Qtrt2, Mrfap1, Abcf2, Eif3a, Gart, Gsr, Cpd, Hectd1,
Pgf, Emc1, Ncald, Sod1, Tbc1d5, Cct3, 2300009A05Rik, Cr1l, Cep104, Rsl1d1, Rnaseh1, Twnk, Atp11b, Vps26a, Fam209, Rbmx, Eif2s1, Cimip2b, Nolc1, Krt17, Zfp105, Arid1a, Pgap6, Tmem164, Rbmy,
Fbxo31, Prr14l, Riok1, Dhrs1, Insig1, Inpp5b, Tal1, Bms1, Cul3, Patz1, Gpr20, Esr1, Catsperg2, Rit1, Pnma5, Esf1, Fgf8, Nrep, Zfp281, Ssh1, Megf9, Socs2, Tcf25, Grik4, Ube2d1,
Ublcp1, Rmnd5a, Ndufaf8, Pcdh1, Senp1, Ift52, Cbl, Gtf3c4, Atmin, Mlec, Med13, Slc9a5, Urb2, Arf3, Bahd1, Scx, Ywhab, Tbl2, Hipk1, Pogk, Osbpl1a, Sowahc, Ube2j2, Tor1a, Rmc1,
Qpct, Ehmt1, Lrif1, Cap1, H2az2, Spata2, Fads1, Acsl3, Lmtk2, Btbd10, Mob1a, Fam234b, Haus2, Mapk8ip2, Isg20l2, Fam234a, Smu1, Tmem63c, Grpel2, Rnf40, Pals2, Snx7, Vta1, Thap7, Syngr3,
4933405L10Rik, Rhobtb3, Psmc3, Fbxo32, Ints7, Rtf1, Adat1, Mapre1, Ap5b1, Cltc, Tm9sf1, Vkorc1l1, D17H6S53E, Ccdc117, Camsap1, Fbxo25, Son, Bfsp2, Pus3, Magoh, Odf1, Rundc1, Utp25, Csrnp2, Mgll,
Prmt7, Acot4, Golga4, Cnbp, Mars2, Akna, Zbtb24, Bmp4, Zbtb46, Nip7, Mest, Nle1, Gmpr, Mvp, Rbmxl1, Tsn, 5031439G07Rik, Rab3d, Acap3, Psmc3ip, Larp1, Stt3b, Ubiad1, Eaf1, Sucla2,
Gspt1, Apobec4, Ppp2r5e, Tvp23b, 2510009E07Rik, Pik3c3, Ipo7, Cnih4, Snx1, Zfp763, Nrf1, Vwa5b2, Enah, Atp2a2, Sprtn, Mier1, Sec31a, Arfgef1, Dip2b, Capza1b, Snurf, Dnajb11, Ggcx, Smc1a, Ago2,
Atp1a1, Ppia, Cct4, Usp8, Tctn3, Zscan29, Thrap3, Wdr47, Usp1, Runx2, Tgif2lx2, Rtl6, Fbxl5, Cbll1, Lmo4, Zfp853, Scn7a, Lrcol1, Nfyc, Samd11, Frem3, Dcaf1, Coq10a, Fgf3, Cpm,
Lck, Trmt6, Card14, Gpatch4, Efcab5, Dnajc16, Unc119b, Phf19, Socs6, Sgo2a, Eif4g2, Orc1, Vti1a, Txndc9, Dhx9, Prlh, Mon1b, Ankmy2, Stard7, Usp9x, Pcdha7, Tsr1, Tada2b, Pdzd8, Lcp1,
Gjb3, H2bc21, Eif4e2, Syncrip, Daglb, Mcrip2, Amfr, Zcchc13, Rapgefl1, Wdr36, Nup50l, Pou4f2, Baiap2, Zbtb35, Hnrnpc, Exoc8, Adgrf3, Nme3, Hnrnpf, Uprt, Rrp1b, Cyb561d1, Ercc4, Wipf2, Tnfaip8,
Trpv2, Trim47, Sec24c, Cct2, Cirbp, Csnk2a1, Sf3b3, Ide, Wdr5, Pex39, Mrpl50, Lpin1, Zbtb39, Ubn1, Aif1, Nkain2, Coa7, Usp32, Cebpzos, Aatk, Gfra4, Nkapd1, Bckdha, Baz1b, Zfp518b,
Ttpal, Gpn1, Cnksr3, Ncor1, Zpr1, Atp11a, Smap1, Snx19, Mrps10, Pign, Med24, Zdhhc13, Mpp1, Hipk2, Aasdh, Dgat1, Cert1, Vma21, Fam236e, Asxl2, Rnf169, Prkaca, Bend6, Klhl8, Nox4,
Parg, Pcbp4, Tcea2, Smcr8, Hmga1b, Mafg, Ahcyl1, Ap3m1, Rab11fip1, Ankib1, Tpd52, Zhx1, Tango2, Polr3d, Clcn3, Dctn5, Rrp15, Eloa, Ly6e, Tnnt3, Dnttip2, Timm21, Prnp, Tmbim1, Tmprss3,
Hif1an, Defb28, Psmc1, B4galt5, Dtl, Dcaf12, Bltp2, Zfp748, Kctd5, Dok7, Clk2, Mief1, Pygl, Mettl13, Atp8b3, Nmt1, Tbc1d14, Clptm1, Xpo7, Tex44, Tcf20, Rabgef1, Pigs, Wdr12, Herc2,
Tie1, Clcn1, Mtdh, Trip11, Msantd4, Bag5, Zfp65, Taf3, Noxa1, Fkbp4, Trip12, Cct5, Dcp1a, Bud13, Pnpla8, Fbxo41, Nenf, Ccdc177, Gpatch2, H2ac23, Gmeb1, Taf6, Actr2, Krit1, Gnl3l,
Notch2, Gstm5, Rims3, Tgif2lx1, Mesd, Slc35e1, Ltbp1, Cpne5, Chmp7, Rab28, Cenpc1, Glyr1, Setbp1, Itpripl2, Vrk2, Haus4, Hmga1, Iqgap2, Zdhhc3, Psmb5, Cngb1, Bcl2l2, Tfam, Extl3, Ube2j1,
Atg101, Pbrm1, Pcyt1a, Skil, Vapb, Nfic, Bdh2, Nanp, Ctr9, Sec24a, Fitm2, Setd7, Atxn7l1, Ndufb8, Slc26a2, Proser1, Usp10, AA986860, Ylpm1, Ppm1g, Tmigd3, Senp2, Mcat, Rab7, Thpo,
Zic4, Fxyd1, Cd200, Slc39a10, Pde12, 1600012H06Rik, Rps16, Hps5, Myo7b, Csnk1g1, Porcn, Polk, Aagab, Actl6a, Yy1, Tpr, Zbtb33, Mtor, Huwe1, Galr3, Ralb, Lyar, Zfp459, Rd3, Usp42,
Psmb7, Tram2, Efr3b, Insr, Actr1b, Prelid3b, Mtrf1l, Polr1b, Shcbp1l, Rhot2, Tnr, Fam120a, Nucleolin, Fmnl3, Klf3, Ppp4r1, Vwa5b1, Klhl12, Txnrd1, Ippk, Akap7, Vps28, Cpne3, Slc25a44, Papln,
Abcb9, Zfp398, Vav3, Wsb2, Hnrnpu, Nkd1, Fbxw11, Mtch2, Rp2, Abhd3, Slmap, Arel1, Mtss1, Agpat3, Pop5, Tmppe, Gtf2e1, Top1, Slc71a2, Pcdhac1, Upk1a, Chp1, Ice1, Dcaf11, Bmp2,
Ogfod1, Bnc2, Tspan14, Gimap4, Clspn, Ankrd40, Atp4a, Zfp36l1, Gcat, Trim44, Serbp1, Tmem250, Gfod2, Foxo4, Abca13, Uhrf1, Yrdc, Trappc13, Stau2, Dstyk, Dnaaf2, Ppp2r2a, Ube4a, Cdkn2b, Cdv3,
Nop9, Sde2, Ccna1, Cab39, Sema4b, Asb5, Gapvd1, Nup133, Urb1, Cfap99, Bcor, Fasn, Ctnnb1, Parp1, Sfxn5, Mtap, Itga6, Art3, Mtrr, Plpp2, Tcp11l1, Adcyap1r1, Chd2, Lhpp, Trp53rka,
Rhoa, AW549877, Rfwd3, Tmem183a, Eno3, Strip2, Ubr7, Ret, Armcx3, Tet3, Clcnkb, Wdcp, Kctd11, Tceal9, Wdr43, Nup50, Syce1l, Osbpl11, Inip, Psme3, Agpat5, Alpk3, Rad23b, Sec63, Tnk2,
C1qbp, Rnf220, Meis2, Tox2, Creb1, Mmp25, Eprs1, Ldlrad1, Rnaset2b, Nbl1, Chst8, D5Ertd579e, Krtcap3, Cep76, Rcc1, Zfp770, Dixdc1, Taf2, Per1, Npl, Polr2d, Fgf18, Aggf1, Arl2bp, Asb7,
Rab10, Slc39a14, Socs4, Vcf2, Dffa, Arcn1, Clock, Afap1, Tars1, Eva1a, Phykpl, Nln, Cntrl, Sbno1, Mgmt, Spata7, Zc3hav1, Ranbp9, Utp11, Tagap1, Ptafr, Stat3, Gpatch3, Brap, Mcmbp,
Efcab14, Gcc1, Tcp1, Uck2, Mylk2, Slain2, Acvr1b, Ncoa6, Alkbh4, Zkscan5, Kif3b, Med31, Rem2, Rnf157, Fbxl18, Or2v2, Foxn1, Srcap, Nras, Ranbp3, Setx, Sema4d, Letm1, Ttll10, Pomk,
Sycn, Plppr2, Mrpl55, Snap29, Fam135b, Cdc42, Mcf2l, S100a11, Tmem154, Ppat, Mapk14, Shisa6, Ccdc3, Rere, Dync1li2, Thap1, Prpf8, Myd88, Gfod1, Pmf1, Luzp1, Polm, Socs7, Zc3h13, Fmc1,
Elp3, Slc49a3, Tbc1d22a, Ubxn2b, Mfap1b, Mavs, Rab35, Vegfa, Tex261, Phax, Mcl1, Fzd6, F5, Minar2, Mia2, Metap1, Fign, Septin14, Supt16, Ankrd24, Usb1, Tmem167, Eif4g1, Txlna, Gpat2,
Comp, Rgp1, Zfp644, Gid8, Zfp458, Dhx8, Wdr82, Pdpk1, Cstf2t, Dcaf10, Adgrv1, Tepsin, Nudt15, Ubap1, Bfsp1, Wwc2, Ranbp2, Lmbr1, Bcl3, Plekhg4, Icam2, Kcnj4, Atxn7l3b, Nomo1, Czib,
Trp73, Pgm2, Gng5, Lhx1, Prdm4, Tti2, Med8, Sp1, Xiap, Hccs, Cpeb1, Utp14b, Atxn7l3, Zfta, Copa, Siglece, Gata2, Zfy1, Utp3, Themis2, Hsph1, Wdr83os, Ywhaz, Cdk15, Mta2,
Abhd13, Umps, Ovch2, Usp37, Tfip11, Zscan22, Zfp592, Brpf1, Fam193b, Thumpd3, Kmt2b, Slc30a5, Rnf6, Gcn1, N4bp1, Trappc10, Hapstr1, Rasl10b, Gpr107, Espn, Rangrf, Pcdha8, Cd81, Hnrnpk, Ift122,
Pstpip1, Abcf1, Tceal8, Sptlc1, Snrnp25, Nrbf2

Transcription factor: Mtf1 (metal response element binding transcription factor 1)
